EGFR interacts with phospholipase C-gamma
Homo sapiens, Harmonizome dataset Reactome Pathways 2014

Link: http://www.reactome.org/PathwayBrowser/#/R-HSA-212718
Set type: pathway

Genes (33):
- ADCY1 (adenylate cyclase 1)
- ADCY2 (adenylate cyclase 2)
- ADCY3 (adenylate cyclase 3)
- ADCY4 (adenylate cyclase 4)
- ADCY5 (adenylate cyclase 5)
- ADCY6 (adenylate cyclase 6)
- ADCY7 (adenylate cyclase 7)
- ADCY8 (adenylate cyclase 8)
- ADCY9 (adenylate cyclase 9)
- CALM1 (calmodulin 1)
- CAMK4 (calcium/calmodulin dependent protein kinase IV)
- CREB1 (cAMP responsive element binding protein 1)
- EGF (epidermal growth factor)
- EGFR (epidermal growth factor receptor)
- GRK2 (G protein-coupled receptor kinase 2)
- ITPR1 (inositol 1,4,5-trisphosphate receptor type 1)
- ITPR2 (inositol 1,4,5-trisphosphate receptor type 2)
- ITPR3 (inositol 1,4,5-trisphosphate receptor type 3)
- PDE1A (phosphodiesterase 1A)
- PDE1B (phosphodiesterase 1B)
- PDE1C (phosphodiesterase 1C)
- PLCG1 (phospholipase C gamma 1)
- PRKACA (protein kinase cAMP-activated catalytic subunit alpha)
- PRKACB (protein kinase cAMP-activated catalytic subunit beta)
- PRKACG (protein kinase cAMP-activated catalytic subunit gamma)
- PRKAR1A (protein kinase cAMP-dependent type I regulatory subunit alpha)
- PRKAR1B (protein kinase cAMP-dependent type I regulatory subunit beta)
- PRKAR2A (protein kinase cAMP-dependent type II regulatory subunit alpha)
- PRKAR2B (protein kinase cAMP-dependent type II regulatory subunit beta)
- PRKCA (protein kinase C alpha)
- PRKCD (protein kinase C delta)
- PRKCE (protein kinase C epsilon)
- PRKCG (protein kinase C gamma)
